ERF13 binding targets
Arabidopsis thaliana, Plant Cistrome DAP-seq (O'Malley et al. 2016)

Family: AP2EREBP
Product: ethylene-responsive element binding factor 13
GEO sample: GSM1925094
Assay: DAP-seq on native, methylated leaf genomic DNA
Peaks: 1713
Target rule: peak summit from 1,000 bp upstream to 200 bp downstream of the gene start

Genes with a peak near their start (626):
AT3G58140, E1 ALPHA, GG1, RPL3B, OTC, HP6, EDA9, AT4G22290, AT1G47497, NAF1, EXO84B, PP2-B1, NRT1.1, RLP16, AT3G25060, GDPD5, SIB1, NIC2, AT1G49405, LACS6, TCH3, AT1G78265, OFP12, sks5, AT3G02420,
AT5G60030, AT4G33355, XPO1A, SLP2, GTE8, AT1G55240, AT1G05925, AT4G34310, AT4G34290, PRMT10, PCFS4, AT1G27090, AT3G08630, AT5G63690, TERT, AT4G02370, AT2G08986, AT5G66080, AT4G24320, RARE1, TOM22-V, MYB120, DIN11, AT2G33010, FAS2,
AT1G80831, AT5G66090, AT3G06390, AT3G44950, PDE331, AT1G65080, RAB18, AT5G47090, MKK5, AT1G32420, PDC2, AT3G41762, AT3G02760, emb1796, NRPC1, AT2G23110, AT2G20360, AMT1;3, AT4G30100, HVA22K, CRSH, AT1G11630, AT4G17540, AT2G23390, AT5G62150,
AT2G47844, AT3G04650, GSL1, PME3, AT3G21755, MRPL11, AT5G38670, AT1G51580, MSRB5, FEZ, AK-LYS1, AT5G41760, AT5G25800, ORP1A, AT5G27990, RLK902, TMM, AT5G20430, AT5G06280, AT5G22340, AT5G20370, AT1G33110, AT3G41979, AT1G16445, NATA1,
ICK3, B73, AT5G14680, GAMMA-TIP, ATGSTF13, AT1G48870, GCH, P5CS1, AT5G09560, Tic20-II, PUB24, KT5, AT3G05937, AT4G15890, AT4G27530, NF-YC7, AT1G31840, AT1G27135, AGO1, GPAT4, AT1G15810, AT4G21310, AT5G09655, HSA32, AT2G30550,
AT5G62650, XXT3, AT4G33940, GRIK2, RAD23C, SCO1, AT4G12060, ABCB3, ATERDJ3A, FBA4, AT3G13030, AT3G51450, AT5G62930, AT2G35540, XXT4, CBSX4, AT5G51900, AT1G73550, PEX13, PYL13, AT1G77570, PRA1.E, AT3G62710, RPT6A, AT4G02820,
AT3G18310, AT3G60410, AT1G62160, ABCG31, AT5G01670, PYRB, AT1G05930, AT5G21960, AT1G10000, DEG15, AT1G74929, AT5G67290, AT3G19400, AT2G23540, STT3A, AT4G35730, AT5G66390, AT1G48750, AOX1A, AT4G35725, RPL3P, AT5G67430, CIPK26, AT3G60980, AT5G45200,
AT3G45490, AT2G13440, AT4G30750, AT5G62080, AT5G17630, ARR6, AT4G26950, AT2G48080, AT3G56870, EDA10, IMD1, AT2G30000, AT4G25410, PIPK11, ABO5, AT4G16550, AT1G09483, AT4G00085, AT1G19680, AT3G13800, AMT1;1, AT3G28330, COPT3, RIBA2, AT1G12030,
ACR11, AT5G42092, AT4G13500, GLT1, FRS2, SMT1, AT3G54630, AT5G54970, XT1, NTRA, HIT1, AT4G16748, AT1G11930, AT5G08050, AT3G63380, RGP4, AT4G30097, UDG4, GAUT3, AT4G19920, AT1G75210, AGL62, AT1G47310, AT1G34315, G3Pp4,
CKX3, AT1G03740, AT1G06840, ROD1, AT3G50270, PAM68, ERF11, PRS3, AT5G17070, FTRA1, CDKC2, AT2G01023, AUG7, AT4G15885, CKB1, AT1G18270, UGT85A7, GIK, MED22B, GA3OX4, CSLB01, AT5G59770, CAT5, AT1G05080, AT1G72530,
APE1, FBS2, AT3G02430, AT5G44310, AT4G33930, AT1G14205, AT1G57770, AT1G11640, CLH1, AT3G14740, AR781, AT3G12830, AT3G45443, PDV1, AT2G41760, LBD11, AT4G39404, LST8-1, NRAMP1, ASHR2, RPSAb, AT5G57890, AT3G02790, AT1G70750, AT2G41120,
CYP71B21, AT1G65070, AT1G23390, TRM25, PDIL5-1, AT2G07687, AT4G29310, AT1G78760, XTH12, AT4G21065, LSP1, AT3G06210, AT3G55680, AT2G02061, NET3C, UPP, AT5G67411, AT2G23060, OTP43, AT3G10526, AT3G21215, AT3G42660, XID, AT1G75890, AT4G30760,
AT1G02370, AT5G58160, AT4G01995, XIF, ANT1, AT1G10770, AT1G53633, PYL7, AT4G31000, AT1G26290, INDH, AT5G38920, AT1G73050, AT4G34265, ACI1, Y14, SLP1, AGO2, AT4G19150, AT2G47850, AT2G35920, SUVH3, AT3G09585, AT3G23600, AT1G56180,
HRD, AT5G43960, AT3G44830, PPa6, AT2G04090, AT5G62200, AT1G64490, AT2G19630, AT2G18930, AT2G10608, AT1G23037, 2-Cys Prx B, AT1G77550, AT2G45460, AT1G14780, ACD11, AT2G25560, ENODL2, AGO3, AT3G01930, U11/U12-31K, AT3G09630, EXO70D2, AT3G52765, AT1G74780,
AT3G27420, AT2G34970, AT5G08055, GEM, AT3G56120, AT5G50860, PME38, PLS, GDU5, TIL1, AT1G16310, GGPS4, SDH2-1, AT5G65550, BGLU19, AT3G60200, FBS4, PRA1.B1, AT1G01453, BBX16, AT5G16235, UNE11, AT2G23672, AT1G50510, AT3G52470,
AT5G11230, FOLT1, AT2G45920, GCL2, ATP3, ALKBH2, TRM10, RAP2.9, AT1G55880, AT2G44260, AT3G45770, AT3G50140, AT1G62150, RPT4A, AT1G79915, AT5G06210, IPP2, LKP2, AT2G23100, AT1G03560, PRA1.F1, AT3G32896, AT1G27590, AT3G49490, AT1G20720,
AT2G31920, AT1G15125, CMT2, Tic20-I, PUB19, AT5G04710, AT1G27060, AT3G52610, PP2-A1, GRP19, DPE2, AT4G24880, HY5, AT4G30780, AT1G16650, AT5G60548, OEP6, AT2G33847, EXO70B2, AT3G23940, AT3G01720, DGL, AT1G27880, AT4G34320, SSP4,
AT4G23103, PK1, AT2G31018, HMA5, AT4G24175, AT1G75000, AT1G33250, AT1G44224, AT2G23820, TOC159, AT5G20060, CCS, AT5G43185, AT3G50790, AT4G39570, AT1G72900, emb1473, AT3G58660, PLP3b, EIF2, TMN7, AT2G38330, SHW1, AT2G47870, RH36,
LPA3, AT1G09730, AT5G60840, AT2G33006, AT1G71370, AT1G03540, AT1G75335, AT3G18230, OGG1, AT4G02940, MIF3, LTP, AT1G14686, AT3G13882, PHB3, AT5G40847, LSU3, AT4G14226, SUVR4, AT5G41940, IMD2, KRP2, RLP26, RSR4, AT2G24410,
PERK14, AT3G45880, AT3G25870, AT3G08640, AT3G15055, AT1G20290, UCP3, AT2G29810, NF-YA6, AT3G58600, AGL43, CKA2, AT3G32905, AT4G17560, AT1G11540, AT2G16710, RABA1g, AT2G07180, ENODL17, AT2G32415, CalS7, AT4G13720, AT5G67170, AT3G61680, AT2G46900,
AT5G27980, EPS1, AT2G42020, GSTU13, AT5G60460, AT5G65990, AT5G19050, WRKY24, Phox4, AT3G61790, PLDBETA1, AT5G27370, AT4G36370, SKS2, AT5G53895, PSAH-1, AT5G67020, AT1G56140, AT5G41750, AT4G31810, HLS1, PABN1, AT2G15610, RAB1C, SYNC3,
AT1G55890, AT2G32630, MEE32, ELO3, AT5G04970, HKL1, AT5G21020, AT3G26130, AT2G32600, DEAR2, AT3G44400, AT1G36060, AT1G27050, MENG, AT5G16860, ASA2, AT2G34610, AT5G58150, CRD1, MGT4, LTI30, AT1G30130, AT5G10340, AT3G58480, AT3G19630,
AT1G74730, AT2G18900, HK5, AT3G09980, NCED3, AT5G22870, AT3G24710, CHR42, AT3G61010, AT1G71180, AT3G27416, AT1G66900, NUDT18, AT2G28460, AT2G36320, AT1G31835, AT5G64090, AT3G07910, AT3G25580, AT3G58610, AT4G16710, AT1G04945, AT5G47690, AT1G18680, AT3G55690,
ADR1-L2, AT3G01705, ABCI7, AT5G39020, AT3G29300, AT1G65230, AT5G55580, AT4G31010, BSK1, E2F3, SNOR37-2, AT2G36130, RSW10, AT1G66820, AT1G15825, AT3G06160, AT2G24560, AT1G21070, ELF7, NPX1, AT5G61180, RIN1, AT2G41130, PSD1, TBL45,
AT1G75200, AT1G10980, AT1G19230, AT3G18190, PIN1, bZIP16, AT3G58470, AT2G34530, AT2G33550, TPS11, AT3G53820, NTT, AT2G25760, AT4G15260, SAD2, AT3G58020, AT5G64320, OSM34, AT1G42430, TOM5, AT2G25800, AT3G25805, AT5G49138, AT2G21237, AT2G28790,
AT2G28600
